Organism: Sus scrofa
Source: Gene Ontology annotations
Aspect: biological process
Evidence codes: IEA electronic annotation

Genes annotated directly (3):
- UFC1 (ubiquitin-fold modifier conjugating enzyme 1): involved in, IEA
- UFL1 (UFM1 specific ligase 1): involved in, IEA
- DDRGK1 (DDRGK domain containing 1): involved in, IEA

GO term: protein K69-linked ufmylation
A protein ufmylation process in which a polymer of the ubiquitin-like protein UFM1 is formed by linkages between lysine residues at position 69 of the UFM1 monomers, is added to a protein.
Identifier: GO:1990592
Parent terms: is a protein polyufmylation
